Organism: Rattus norvegicus
Source: miEAA, Cellular miRNAome Highly expressed mature

microRNAs (8):
rno-let-7c-5p, rno-let-7f-5p, rno-miR-10a-5p, rno-miR-146b-5p, rno-miR-181a-5p, rno-miR-191a-5p, rno-miR-486, rno-miR-92a-3p

microRNA set: Highly expressed in CD34 cell
